Gene set: negative regulation of response to nutrient levels
Species: Homo sapiens
Database: Harmonizome dataset GO Biological Process Annotations
Description: Any process that stops, prevents, or reduces the frequency, rate or extent of a response to nutrient levels. (Gene Ontology, GO_0032108)
Link: http://amigo.geneontology.org/amigo/term/GO:0032108
Set type: biological process
Association: gene-biological process associations from curated gene annotations
Measurement: association by literature curation

Genes (25):
BBS2, BBS4, CARTPT, CCK, CHMP4A, CHMP4B, CLN3, KANK2, LEP, LZTS1, MKKS, MTOR, NENF, NPC1, NPFF, NRBP2, PINK1, PPARA, QSOX1, SCFD1, SNAI2, SPX, TIGAR, TP53, UCN
